16636670-Table1
Homo sapiens, Harmonizome dataset GeneSigDB Published Gene Signatures

Study: PMID:16636670
Link: http://genesigdb.org/genesigdb/signaturedetail.jsp?signatureId=16636670-Table1
Set type: PubMedID
Association: gene-PubMedID associations by PubMedID of publication reporting gene signature
Measurement: association by data aggregation

Genes (24):
FAHD2A, PTGES, TRIM8, SNORD14C, CXCR4, CCNG2, TNIP2, AK4P3, STC2, NAB2, HNRNPA0, BNIP3, KIF20A, MCCC2, VEGFA, SMNDC1, GRB10, GLUL, RIOK3, ELF4, ACOT7, CALD1, ARHGAP45, JUND
